epithelial cilium movement involved in determination of left/right asymmetry
Danio rerio, ZFIN single-gene phenotypes, by affected structure or process

The movement of cilia of epithelial cells of the Left Right Organizer (LRO), also referred to as the node in mouse or the Kupffer's vesicle in zebrafish, resulting in the leftward fluid flow across the LRO and generation or transport of a signal which determines asymmetry in an organism's body plan with respect to the left and right halves.

Identifier: GO:0060287
Synonyms: cilium movement involved in determinationof L/R asymmetry
Parent terms: is a epithelial cilium movement involved in extracellular fluid movement; part of determination of left/right symmetry
Aspect: biological process

Genes whose perturbation gives this phenotype (3):
- sdc2 (syndecan 2): (process quality) AB + MO5-sdc2 ZDB-PUB-130927-31
- lamb1a (laminin subunit beta 1a): (decreased process quality) lamb1a<s804/s804> ZDB-PUB-130709-51
- mcamb (melanoma cell adhesion molecule b): (process quality) TU + MO3-mcamb ZDB-PUB-170608-5
